pigmentation phenotype
Rattus norvegicus, Rat Genome Database, Mammalian Phenotype annotations

the observable morphological and physiological characteristics of mammalian organisms that are manifested through the deposition or aggregation of coloring matter in any tissue or cell of the organism

Identifier: MP:0001186
Parent terms: is a mammalian phenotype
Child terms with annotated genes: abnormal coat/hair pigmentation (5); abnormal skin pigmentation (1); hypopigmentation (2); lipofuscinosis (1); abnormal extracutaneous pigmentation (2)

Genes whose perturbation gives this phenotype (2):
- Lyst (lysosomal trafficking regulator): PMID:12638234
- Myo5a (myosin VA): PMID:10920234

Further genes annotated to more specific terms (9):
- Aire (autoimmune regulator)
- Atrn (attractin)
- Crb1 (crumbs cell polarity complex component 1)
- Cryba1 (crystallin, beta A1)
- Ednrb (endothelin receptor type B)
- Kit (KIT proto-oncogene receptor tyrosine kinase)
- Oca2 (OCA2 melanosomal transmembrane protein)
- Rab38 (RAB38, member RAS oncogene family)
- Tyr (tyrosinase)
